# Mms22l

Organism: Mus musculus
Source: miEAA, miRTarBase mature

microRNAs (3):
- mmu-miR-329-3p
- mmu-miR-362-3p
- mmu-miR-466i-3p
